Organism: Homo sapiens
Source: miEAA, GO Annotations indirect mature

microRNAs (538):
hsa-miR-6765-5p, hsa-miR-197-3p, hsa-miR-590-3p, hsa-miR-4722-3p, hsa-miR-4746-3p, hsa-miR-3678-3p, hsa-miR-148a-3p, hsa-miR-3915, hsa-miR-6808-5p, hsa-miR-6727-3p, hsa-miR-8055, hsa-miR-4518, hsa-miR-4677-5p, hsa-miR-6847-3p, hsa-miR-4255, hsa-miR-7977, hsa-miR-302f, hsa-miR-8077, hsa-miR-6840-3p, hsa-miR-7160-3p, hsa-miR-6821-3p, hsa-miR-4640-5p, hsa-miR-573, hsa-miR-2467-3p, hsa-miR-766-3p,
hsa-miR-6131, hsa-miR-548b-5p, hsa-miR-6720-5p, hsa-miR-1343-5p, hsa-miR-4803, hsa-miR-1236-3p, hsa-miR-570-3p, hsa-miR-4723-5p, hsa-miR-548c-5p, hsa-miR-1297, hsa-miR-6081, hsa-miR-888-3p, hsa-miR-181c-5p, hsa-miR-520h, hsa-miR-548ak, hsa-miR-29b-2-5p, hsa-miR-6501-3p, hsa-miR-3688-5p, hsa-miR-4738-3p, hsa-miR-3927-3p, hsa-miR-192-5p, hsa-miR-6807-5p, hsa-miR-6894-5p, hsa-miR-650, hsa-miR-6506-5p,
hsa-miR-323b-3p, hsa-miR-146b-3p, hsa-miR-4724-3p, hsa-miR-5583-5p, hsa-miR-7162-3p, hsa-miR-652-3p, hsa-miR-6884-5p, hsa-miR-3667-3p, hsa-miR-874-3p, hsa-miR-412-3p, hsa-miR-4762-3p, hsa-miR-659-3p, hsa-miR-4733-5p, hsa-miR-1228-3p, hsa-miR-3691-5p, hsa-miR-27b-3p, hsa-miR-7703, hsa-miR-548h-5p, hsa-miR-4789-3p, hsa-miR-6869-5p, hsa-miR-513c-3p, hsa-miR-4716-3p, hsa-miR-526b-5p, hsa-miR-610, hsa-miR-3121-3p,
hsa-miR-3934-5p, hsa-miR-933, hsa-miR-665, hsa-miR-6513-5p, hsa-miR-4257, hsa-miR-654-3p, hsa-miR-576-5p, hsa-miR-6785-5p, hsa-miR-6868-3p, hsa-miR-16-5p, hsa-miR-4523, hsa-miR-30d-5p, hsa-miR-548aq-5p, hsa-miR-5687, hsa-miR-7155-3p, hsa-miR-548d-3p, hsa-miR-4303, hsa-miR-214-3p, hsa-miR-4786-5p, hsa-miR-3675-3p, hsa-miR-548a-5p, hsa-miR-4425, hsa-miR-4793-3p, hsa-miR-548y, hsa-miR-764,
hsa-miR-765, hsa-miR-1260a, hsa-miR-4424, hsa-miR-4455, hsa-miR-525-5p, hsa-miR-2392, hsa-miR-3689b-3p, hsa-miR-6867-3p, hsa-miR-4284, hsa-miR-4682, hsa-miR-6867-5p, hsa-miR-4292, hsa-miR-5590-3p, hsa-miR-548ae-3p, hsa-miR-150-5p, hsa-miR-222-3p, hsa-miR-7151-3p, hsa-miR-6883-5p, hsa-miR-6888-5p, hsa-miR-548u, hsa-miR-6849-3p, hsa-miR-3122, hsa-miR-7852-3p, hsa-miR-6513-3p, hsa-miR-1265,
hsa-miR-221-3p, hsa-miR-30b-5p, hsa-miR-424-5p, hsa-miR-4282, hsa-miR-4276, hsa-miR-4780, hsa-miR-3606-3p, hsa-miR-373-5p, hsa-miR-15a-5p, hsa-miR-3612, hsa-miR-216b-3p, hsa-miR-875-3p, hsa-miR-4789-5p, hsa-miR-4728-5p, hsa-miR-4471, hsa-miR-125a-3p, hsa-miR-548l, hsa-miR-4524b-5p, hsa-miR-548am-5p, hsa-miR-5196-5p, hsa-miR-516a-3p, hsa-miR-4432, hsa-miR-3913-5p, hsa-miR-641, hsa-miR-3147,
hsa-miR-637, hsa-miR-4469, hsa-miR-511-5p, hsa-miR-548au-5p, hsa-miR-6848-3p, hsa-miR-5698, hsa-miR-4524a-5p, hsa-miR-6511a-5p, hsa-miR-588, hsa-miR-6165, hsa-miR-548j-3p, hsa-miR-376a-3p, hsa-miR-6838-5p, hsa-miR-6843-3p, hsa-miR-2054, hsa-miR-4758-3p, hsa-miR-4486, hsa-miR-6788-3p, hsa-miR-513a-3p, hsa-miR-629-3p, hsa-miR-181a-5p, hsa-miR-26b-5p, hsa-miR-4468, hsa-miR-106b-5p, hsa-miR-1281,
hsa-miR-23c, hsa-miR-6754-3p, hsa-miR-149-3p, hsa-miR-3663-5p, hsa-miR-6862-5p, hsa-miR-4635, hsa-miR-548aj-3p, hsa-miR-129-5p, hsa-miR-2276-3p, hsa-miR-484, hsa-miR-6734-5p, hsa-miR-4768-3p, hsa-miR-3190-5p, hsa-miR-7150, hsa-miR-4676-5p, hsa-miR-5693, hsa-miR-892a, hsa-miR-3617-5p, hsa-miR-126-5p, hsa-miR-574-5p, hsa-miR-19b-3p, hsa-miR-6719-3p, hsa-miR-4777-3p, hsa-miR-520a-5p, hsa-miR-124-3p,
hsa-miR-500a-5p, hsa-miR-548ae-5p, hsa-miR-6889-3p, hsa-miR-4722-5p, hsa-miR-548o-5p, hsa-miR-1910-3p, hsa-miR-8089, hsa-miR-183-5p, hsa-miR-6825-5p, hsa-miR-548n, hsa-miR-4726-5p, hsa-miR-96-3p, hsa-miR-4750-3p, hsa-miR-3945, hsa-miR-204-3p, hsa-miR-5000-5p, hsa-miR-374c-5p, hsa-miR-6847-5p, hsa-miR-130b-3p, hsa-miR-1260b, hsa-miR-548ay-5p, hsa-miR-4294, hsa-miR-122-5p, hsa-miR-4435, hsa-miR-4726-3p,
hsa-miR-194-3p, hsa-miR-9-5p, hsa-miR-548i, hsa-miR-1292-5p, hsa-miR-3173-5p, hsa-miR-6747-3p, hsa-miR-520f-5p, hsa-miR-548av-5p, hsa-miR-455-3p, hsa-miR-7976, hsa-miR-6834-5p, hsa-miR-6791-5p, hsa-miR-1827, hsa-miR-5194, hsa-miR-6124, hsa-miR-19a-3p, hsa-miR-503-5p, hsa-miR-873-5p, hsa-miR-5089-5p, hsa-miR-6516-3p, hsa-miR-887-5p, hsa-miR-3613-3p, hsa-miR-575, hsa-miR-548bb-3p, hsa-miR-6858-3p,
hsa-miR-615-3p, hsa-miR-340-5p, hsa-miR-5008-5p, hsa-miR-4649-3p, hsa-miR-545-5p, hsa-miR-939-5p, hsa-miR-6507-3p, hsa-miR-7113-3p, hsa-miR-6089, hsa-miR-562, hsa-miR-466, hsa-miR-661, hsa-miR-8062, hsa-miR-7155-5p, hsa-miR-6740-5p, hsa-miR-186-5p, hsa-miR-423-5p, hsa-miR-939-3p, hsa-miR-6895-5p, hsa-miR-6729-5p, hsa-miR-1292-3p, hsa-miR-337-3p, hsa-miR-34a-5p, hsa-miR-548ab, hsa-miR-548z,
hsa-miR-4696, hsa-miR-548d-5p, hsa-miR-5684, hsa-miR-6811-3p, hsa-miR-7-5p, hsa-miR-103a-3p, hsa-miR-22-5p, hsa-miR-8064, hsa-miR-548j-5p, hsa-miR-640, hsa-miR-4325, hsa-miR-500b-3p, hsa-miR-1288-5p, hsa-miR-142-3p, hsa-miR-6728-5p, hsa-miR-4649-5p, hsa-miR-3681-3p, hsa-miR-3928-3p, hsa-miR-4667-5p, hsa-miR-4485-5p, hsa-miR-17-5p, hsa-miR-1231, hsa-miR-4685-3p, hsa-miR-140-3p, hsa-miR-6504-3p,
hsa-miR-548s, hsa-miR-6893-5p, hsa-miR-633, hsa-miR-4537, hsa-miR-548ah-3p, hsa-miR-367-3p, hsa-miR-4672, hsa-miR-891a-3p, hsa-miR-6790-3p, hsa-miR-215-5p, hsa-miR-6814-5p, hsa-miR-4775, hsa-miR-6086, hsa-miR-616-5p, hsa-miR-181a-2-3p, hsa-miR-193b-3p, hsa-miR-6516-5p, hsa-miR-3689c, hsa-miR-6738-5p, hsa-miR-362-3p, hsa-miR-3978, hsa-miR-1914-3p, hsa-miR-451b, hsa-miR-24-3p, hsa-miR-619-5p,
hsa-miR-155-5p, hsa-miR-6764-5p, hsa-miR-4695-5p, hsa-miR-6837-3p, hsa-miR-4700-5p, hsa-miR-5100, hsa-miR-4466, hsa-miR-377-5p, hsa-miR-2116-5p, hsa-miR-3187-3p, hsa-miR-1226-5p, hsa-miR-3605-5p, hsa-miR-328-3p, hsa-miR-520g-3p, hsa-miR-1266-5p, hsa-miR-548ad-5p, hsa-miR-371a-5p, hsa-miR-363-3p, hsa-miR-550a-5p, hsa-miR-6780a-5p, hsa-miR-1264, hsa-miR-92a-3p, hsa-miR-214-5p, hsa-miR-188-5p, hsa-miR-548k,
hsa-miR-4795-3p, hsa-miR-6779-5p, hsa-miR-4745-3p, hsa-miR-4279, hsa-miR-3664-3p, hsa-miR-3926, hsa-miR-3616-5p, hsa-miR-508-5p, hsa-miR-4781-3p, hsa-miR-1304-5p, hsa-miR-6828-5p, hsa-miR-4328, hsa-miR-27a-3p, hsa-miR-1271-3p, hsa-miR-5699-5p, hsa-miR-188-3p, hsa-miR-4496, hsa-miR-1538, hsa-miR-203a-3p, hsa-miR-149-5p, hsa-miR-6873-3p, hsa-miR-431-5p, hsa-miR-3914, hsa-miR-6512-3p, hsa-miR-1915-3p,
hsa-miR-493-3p, hsa-miR-559, hsa-miR-548c-3p, hsa-miR-6499-3p, hsa-miR-4478, hsa-miR-181d-5p, hsa-let-7b-5p, hsa-miR-8066, hsa-miR-4253, hsa-miR-6778-3p, hsa-miR-410-3p, hsa-miR-6831-5p, hsa-miR-548aq-3p, hsa-miR-5197-3p, hsa-miR-181b-5p, hsa-miR-4716-5p, hsa-miR-3689a-3p, hsa-miR-4694-3p, hsa-miR-6507-5p, hsa-miR-4690-5p, hsa-miR-4764-5p, hsa-miR-4465, hsa-miR-5697, hsa-miR-6794-5p, hsa-miR-6870-5p,
hsa-miR-603, hsa-miR-342-3p, hsa-miR-8485, hsa-miR-92b-3p, hsa-miR-548w, hsa-let-7c-5p, hsa-miR-423-3p, hsa-miR-3924, hsa-miR-216a-3p, hsa-miR-4713-5p, hsa-miR-3189-5p, hsa-miR-1976, hsa-miR-550b-2-5p, hsa-miR-6499-5p, hsa-miR-548am-3p, hsa-miR-548as-5p, hsa-miR-3129-3p, hsa-miR-6804-5p, hsa-miR-550a-3-5p, hsa-miR-2909, hsa-miR-329-3p, hsa-miR-4794, hsa-miR-3927-5p, hsa-miR-1273h-5p, hsa-miR-30e-5p,
hsa-miR-576-3p, hsa-miR-1250-3p, hsa-miR-6821-5p, hsa-miR-4747-5p, hsa-miR-664a-3p, hsa-miR-7160-5p, hsa-miR-192-3p, hsa-miR-33a-3p, hsa-miR-6799-5p, hsa-miR-578, hsa-miR-6771-3p, hsa-miR-623, hsa-miR-548ac, hsa-miR-3134, hsa-miR-23b-3p, hsa-miR-660-5p, hsa-miR-7161-5p, hsa-miR-4795-5p, hsa-miR-548x-3p, hsa-miR-202-5p, hsa-miR-6073, hsa-miR-1224-3p, hsa-miR-30c-5p, hsa-miR-142-5p, hsa-miR-30a-5p,
hsa-miR-196a-5p, hsa-miR-15b-5p, hsa-miR-3929, hsa-miR-378a-5p, hsa-miR-4287, hsa-miR-664a-5p, hsa-miR-8054, hsa-miR-516b-3p, hsa-miR-4650-3p, hsa-miR-675-5p, hsa-miR-6817-3p, hsa-miR-6515-3p, hsa-miR-371b-5p, hsa-miR-6730-3p, hsa-miR-32-3p, hsa-miR-4495, hsa-miR-23a-3p, hsa-miR-3184-5p, hsa-miR-548ap-5p, hsa-miR-4252, hsa-miR-1-3p, hsa-miR-4512, hsa-miR-382-5p, hsa-miR-769-3p, hsa-miR-6757-3p,
hsa-miR-548g-3p, hsa-miR-128-3p, hsa-miR-4263, hsa-miR-485-5p, hsa-miR-30c-1-3p, hsa-miR-548h-3p, hsa-miR-552-3p, hsa-miR-130a-5p, hsa-miR-496, hsa-miR-1294, hsa-miR-6799-3p, hsa-miR-6514-3p, hsa-miR-3136-3p, hsa-miR-32-5p, hsa-miR-29b-3p, hsa-miR-2053, hsa-miR-195-5p, hsa-miR-4701-5p, hsa-miR-6788-5p, hsa-miR-497-5p, hsa-miR-888-5p, hsa-miR-3133, hsa-miR-1296-5p, hsa-miR-6505-5p, hsa-miR-3941,
hsa-miR-940, hsa-miR-548av-3p, hsa-miR-450a-1-3p, hsa-miR-646, hsa-miR-30b-3p, hsa-miR-4646-5p, hsa-miR-6750-3p, hsa-miR-548ar-5p, hsa-miR-4316, hsa-miR-3165, hsa-miR-30c-2-3p, hsa-miR-450b-3p, hsa-miR-7111-5p, hsa-miR-877-3p, hsa-miR-1193, hsa-miR-372-5p, hsa-miR-7106-5p, hsa-miR-6510-5p, hsa-miR-7162-5p, hsa-miR-324-5p, hsa-miR-1182, hsa-miR-655-3p, hsa-miR-3156-3p, hsa-miR-6866-3p, hsa-miR-6755-3p,
hsa-miR-26a-5p, hsa-miR-1277-5p, hsa-miR-4256, hsa-miR-10a-5p, hsa-miR-8059, hsa-miR-335-5p, hsa-miR-548bb-5p, hsa-miR-6780b-3p, hsa-miR-1301-3p, hsa-miR-4755-3p, hsa-miR-25-3p, hsa-miR-922, hsa-miR-567

microRNA set: plus-end-directed microtubule motor activity (GO:0008574)
